Organism: Rattus norvegicus
Source: Gene Ontology annotations
Aspect: molecular function
Evidence codes: IDA direct assay; IEA electronic annotation; IMP mutant phenotype; ISO sequence orthology; ISS sequence or structural similarity

Genes annotated directly (9):
- Acat1 (acetyl-CoA acetyltransferase 1): enables, IEA; ISO
- Adprh (ADP-ribosylarginine hydrolase): enables, ISS; IEA; ISO
- Atp1a1 (ATPase Na+/K+ transporting subunit alpha 1): enables, IDA PMID:16269407; IDA PMID:18075585; ISO
- Atp1a2 (ATPase Na+/K+ transporting subunit alpha 2): enables, IEA; ISO
- Atp4a (ATPase H+/K+ transporting subunit alpha): enables, ISS; ISO
- Cps1 (carbamoyl-phosphate synthase 1): enables, ISO
- Drg1 (developmentally regulated GTP binding protein 1): enables, ISO
- Hdac4 (histone deacetylase 4): enables, ISO
- Kcnj1: enables, IMP PMID:16906771

Genes annotated directly: enables, IEA (5):
- Pklr (pyruvate kinase L/R)
- Pkml1 (pyruvate kinase M1/2 like 1)
- Kcna4
- ENSRNOG00000063421
- Pkm (pyruvate kinase M1/2)

Complexes and other annotated entities (2):
- Inward rectifying potassium channel complex, Kir6.2-SUR2B: enables, IDA PMID:8630239
- Inward rectifying potassium channel complex, Kir6.2-SUR2A: enables, IDA PMID:8630239

GO term: potassium ion binding
Binding to a potassium ion (K+).
Identifier: GO:0030955
Synonyms: K ion binding
Parent terms: is a alkali metal ion binding
